Organism: Mus musculus
Source: MSigDB 2026.2.Mm, GO biological process

Members (457):
Higd1a, Dock10, Map3k11, F2rl1, Bmp2, Coa8, Cdc6, Npm2, Thy1, Rpl5, Creb3, Srcin1, Ccny, Rgs1, Tlr6, Prss22, S100a10, Tbc1d2, Arhgap35, Cdk5rap1, Mastl, Pdgfrb, Map3k7, Tlr1, Jtb,
Rgp1, Cxcr2, Mapk8ip3, Vldlr, S1pr1, Htr2a, Calca, Dlg1, Psap, Akt2, Arhgap11a, Dusp12, Agap2, Abi3, Srgap2, Cripto, Ptk2b, Spatc1l, Sez6, Ccdc125, Ube2s, Fgf2, Cib1, Adcy10, Ip6k2,
Mex3b, Csk, Arhgef7, Ltf, Rhoc, Csf1r, Mmd2, Arhgap24, Drd2, Ssbp1, Rgma, Adcy8, Lmo4, Ralbp1, Fxn, Bcas3, Nmt1, Axin2, Arhgef16, Il1b, Fzd5, Rtn4r, Mmd, Syde1, Ralgapb,
Gm2a, Bin1, Nek10, Ccn1, Pibf1, Park7, Grn, Ror2, Tbc1d30, Mmut, Pnlip, Myo5a, Fgf18, Cacul1, Psmd10, Kif14, Rap1gds1, Adcy3, Crk, Cdk5, Nrg1, Tpx2, Rap1a, Mt3, Ghrhr,
Atp7a, Ccnb1, Dag1, Rangap1, Npm1, Dock8, Gch1, Egf, Epha2, Tank, Tlr4, Cacna1c, Snx18, Phactr4, Kalrn, Alox5, Sirt1, Adnp, Epo, Ilk, Dennd1a, Nos3, Reln, Chp2, Nr4a2,
Map2k2, Pik3r6, Sfrp2, Fgfr2, Fcer1a, Vegfc, Mrnip, Cdk5r2, Rgs7, Fgfr4, Ric1, Cdk5r1, Wdr59, Ccdc88a, Gna13, Akt1, Slc1a1, Fgfr1, Tsc1, Ccs, Fabp1, Stim1, Taok3, Ddr2, Tom1l1,
Ceacam1, Psenen, Dock11, Gpr39, Cenpe, Camk2b, Rfc4, Mid1ip1, Ralgapa2, B3gat3, Arhgef19, Dab1, Adcy2, Cops8, Traf6, Gas6, Mapk8, Vipr2, Rfc2, Stox1, Lgals9, Map3k1, Plxnb1, Ucn, Arhgef5,
Usp6nl, Adipoq, Tbc1d7, Pabpn1, Vangl2, Smad3, Syk, Arhgap42, Hspa8, Map2k3, Camkk1, Gab1, Dscc1, Pim1, Ect2, Dok7, Stil, Adcyap1, Rcn3, Ripk1, Itga6, Grhl3, C1qtnf9, Scrib, Fzd8,
Cdc25b, Kit, Prtn3, Tab1, Drd1, Tmem106b, Agtr1a, Lilra5, Atpsckmt, Cemip, Ghr, Jak2, Fgd4, Lhcgr, Src, Mapk3, Unc119, Prl3d1, Rgs4, Gnao1, Zfp622, Chtop, Lmf1, Traf4, Esr1,
Rgs8, Rab11fip2, Wnk4, Fgd2, Rfk, Plscr1, Camkk2, Prlr, Sez6l2, Als2, Cdc20, Cav1, Psen1, Kras, Rapgef3, Evi5l, Gnai3, Sesn2, Rasgrp2, Snx9, Chtf18, Tcl1, Csf1, Ereg, Sdc4,
Notch2, Dock9, Igf1, Dvl2, Mapk14, Spdye4a, Usp17le, Guca1a, Sema4d, Plin5, Ngb, Pik3ca, Fdx1, Itgb1bp1, Map2k6, Hmga2, Snx13, Acr, Tpd52l1, Sgsm3, Odam, Hnrnpu, Ager, Cdc14b, Il13,
Eef1a2, Abr, Cdc42, Ddah1, Itgb1, Tm9sf5, Kitl, Gnal, Axin1, Arrdc3, Etaa1, Pdcd10, Pip5k1a, Iqgap1, Ripk3, Sirt3, Agt, Tab2, Adcy7, Wdr24, Adcy4, Setmar, Timp2, Gprc5b, Nedd9,
Xrcc4, Rhoa, Akap13, Fzr1, Iqsec3, Map4k2, Il1rn, Net1, Dab2ip, Map3k4, Arrdc4, Prelid1, Evi5, Hpca, Polg2, Rassf2, Erbb2, Pfkfb1, Mtmr9, Hsp90aa1, Rap1gap, Magi3, Vav1, Abi2, Epm2aip1,
Ezh2, Card10, Clps, Chrna3, Rasgrp1, Akap5, Traf2, Sh3bp1, Adcy1, Tirap, Ighe, Icam1, Akirin2, Rgs16, Sipa1l1, Adora2b, Rfc5, Cass4, Stradb, Tead1, Crkl, Map3k5, Bmi1, Coro1c, Sdhaf4,
Maged1, Prex1, Bcl2, Pik3r5, Abi1, Tiam1, Cyba, Zfp91, Wrn, Prkcd, Tbc1d20, Il3, Sez6l, P2rx7, Stx4a, Arap1, Tsacc, Syap1, Dstyk, Rapgef1, Flt1, Dennd1b, Mtss2, Zdhhc21, Bcr,
Pdgfc, Pla2g5, Daxx, Nf1, Rapgef2, Pxn, Strada, Cdkn1b, Map2k1, Itga2, Stk11, Rgs6, Nox4, Rack1, Lrp8, Ppp1r3g, Slc11a1, Hsp90ab1, Antxr1, Bcar3, Zc3h15, Ppp2r3c, Slc37a4, Hsph1, Capzb,
Cab39, Mst1r, Rgs10, Fgf1, Wnt5a, Tnf, Rasgrf1, Ralgapa1, Ajuba, Cacna1d, Chtf8, Myo9b, Spdya, Sash1, Tigar, Map3k10, Orai1, Ntrk1, Sod1, Irgm1, Hnf1a, Rhog, Zeb2, Gnai2, Vsir,
Pdgfb, Cimap3, Rps2, Lep, Chrna7, Rgs14, Amph, Azin2, Fgfr3, Wnt3a, Irgm2, Fzd4, Myc, Lypla1, Rgn, Nod1, Prkcz, Ptprc, Igtp, Ppia, Angpt1, Pik3cg, Apc2, Rfc3, Rcc2,
Asap3, Cdkn1a, Ndel1, Adrb1, Mtor, Wnt9b, Btg1

Set: GOBP_POSITIVE_REGULATION_OF_CATALYTIC_ACTIVITY
positive regulation of catalytic activity
Exact source: GO:0043085
